GO term: prostate epithelial cord elongation
Species: Mus musculus
Database: Gene Ontology annotations
Description: The developmental growth process in which solid chords of prostate epithelium increase in length.
Identifier: GO:0060523
Parent terms: is a branch elongation of an epithelium; is a prostate gland morphogenetic growth; is a prostate gland epithelium morphogenesis; part of branching involved in prostate gland morphogenesis
Aspect: biological process
Evidence codes: IDA direct assay; IMP mutant phenotype

Genes annotated directly (3):
- Esr1 (estrogen receptor 1 (alpha)): acts upstream of or within, IMP PMID:18535112
- Fgfr2 (fibroblast growth factor receptor 2): acts upstream of or within, IMP PMID:17215304
- Shh (sonic hedgehog signaling molecule): acts upstream of or within, IDA PMID:15013801
